Organism: Mus musculus
Source: miEAA, NPInter precursor

microRNAs (1):
- mmu-mir-222

microRNA set: NONMMUG039543
